spastic tetraplegia-thin corpus callosum-progressive postnatal microcephaly syndrome
Homo sapiens, GenCC gene-disease validity submissions

Identifier: MONDO:0014725

Genes (1):
- SLC1A4 (solute carrier family 1 member 4): definitive (autosomal recessive, ClinGen) PMID:12533615 PMID:15099708; strong (autosomal recessive, Labcorp Genetics (formerly Invitae)) PMID:25256405 PMID:25930971; supportive (autosomal recessive, Orphanet) PMID:25930971 PMID:26041762; strong (autosomal recessive, PanelApp Australia) PMID:25930971 PMID:26041762; 1 more
